PMID29671355-Compound-67
Homo sapiens, DGIdb

Targets (8):
- HDAC8 (histone deacetylase 8): TTD
- HDAC7 (histone deacetylase 7): TTD
- HDAC5 (histone deacetylase 5): TTD
- HDAC6 (histone deacetylase 6): TTD
- HDAC2 (histone deacetylase 2): TTD
- HDAC1 (histone deacetylase 1): TTD
- HDAC4 (histone deacetylase 4): TTD
- HDAC3 (histone deacetylase 3): TTD
